GO term: phagosome maturation
Species: Caenorhabditis elegans
Database: Gene Ontology annotations
Description: A process that is carried out at the cellular level which results in the arrangement of constituent parts of a phagosome within a cell. Phagosome maturation begins with endocytosis and formation of the early phagosome and ends with the formation of the hybrid organelle, the phagolysosome.
Identifier: GO:0090382
Parent terms: is a organelle organization
Child terms with annotated genes: phagolysosome assembly (8); phagosome acidification (1); phagosome maturation involved in apoptotic cell clearance (12)
Aspect: biological process
Evidence codes: IEA electronic annotation

Genes annotated directly (1):
- rab-14 (Ras-related protein Rab-14): involved in, IEA

Further genes annotated to more specific terms (12):
ccz-1, ced-1, dyn-1, lst-4, piki-1, rab-5, rab-7, sand-1, snx-1, snx-6, vps-18, vps-34
